Set: semicircular canal morphogenesis (GO:0048752)
Species: Danio rerio
Database: FishEnrichr library GO Biological Process GeneRIF
Set type: genes linked to the term through PubMed papers that mention both

Genes (17):
adgrg6, aldh1a2, aldh1a3, arf1, bmp2b, bmp4, grhl2b, hint2, itpr3, ncs1a, pi4kb, slc25a25a, slc26a2, tmie, trpc5a, vamp2, vdrb
